# TG(14:0/20:3n6/18:4(6Z,9Z,12Z,15Z))

Organism: Homo sapiens
Source: Harmonizome dataset HMDB Metabolites of Enzymes
Set type: metabolite
Association: protein-metabolite associations by manual literature curation
Measurement: association by literature curation

Genes (34):
- CETP (cholesteryl ester transfer protein)
- PNPLA4 (patatin like domain 4, phospholipase and triacylglycerol lipase)
- CPT1B (carnitine palmitoyltransferase 1B)
- CPT1A (carnitine palmitoyltransferase 1A)
- MGLL (monoglyceride lipase)
- CEL (carboxyl ester lipase)
- DGAT1 (diacylglycerol O-acyltransferase 1)
- CPT2 (carnitine palmitoyltransferase 2)
- LIPG (lipase G, endothelial type)
- APOC3 (apolipoprotein C3)
- CES1 (carboxylesterase 1)
- LPL (lipoprotein lipase)
- LIPE (lipase E, hormone sensitive type)
- APOA4 (apolipoprotein A4)
- MOGAT1 (monoacylglycerol O-acyltransferase 1)
- MOGAT3 (monoacylglycerol O-acyltransferase 3)
- CD36 (CD36 molecule (CD36 blood group))
- APOE (apolipoprotein E)
- SLC27A1 (solute carrier family 27 member 1)
- DGAT2 (diacylglycerol O-acyltransferase 2)
- LIPA (lipase A, lysosomal acid type)
- MOGAT2 (monoacylglycerol O-acyltransferase 2)
- PLB1 (phospholipase B1)
- LIPC (lipase C, hepatic type)
- PNLIP (pancreatic lipase)
- PNLIPRP2 (pancreatic lipase related protein 2 (gene/pseudogene))
- P4HB (prolyl 4-hydroxylase subunit beta)
- MTTP (microsomal triglyceride transfer protein)
- APOA5 (apolipoprotein A5)
- PNLIPRP1 (pancreatic lipase related protein 1)
- PNPLA3 (patatin like domain 3, 1-acylglycerol-3-phosphate O-acyltransferase)
- APOA1 (apolipoprotein A1)
- APOB (apolipoprotein B)
- LIPF (lipase F, gastric type)

Link: http://www.hmdb.ca/metabolites/HMDB42625
